Organism: Homo sapiens
Source: Enrichr library DSigDB
Set type: genes related to a drug: targets, kinase assay hits, perturbation signatures and literature links
Resource: http://tanlab.ucdenver.edu/DSigDB/DSigDBv1.0/

Genes (24):
- CASP3 (caspase 3)
- DNMT1 (DNA methyltransferase 1)
- DRD2 (dopamine receptor D2)
- EPAS1 (endothelial PAS domain protein 1)
- ERG (ETS transcription factor ERG)
- FEN1 (flap structure-specific endonuclease 1)
- GLP1R (glucagon like peptide 1 receptor)
- GMNN (geminin DNA replication inhibitor)
- IDH1 (isocitrate dehydrogenase (NADP(+)) 1)
- IL1B (interleukin 1 beta)
- MAPK1 (mitogen-activated protein kinase 1)
- MAPK3 (mitogen-activated protein kinase 3)
- MITF (melanocyte inducing transcription factor)
- NFE2L2 (NFE2 like bZIP transcription factor 2)
- NR0B1 (nuclear receptor subfamily 0 group B member 1)
- NR5A1 (nuclear receptor subfamily 5 group A member 1)
- NR5A2 (nuclear receptor subfamily 5 group A member 2)
- PABPC1 (poly(A) binding protein cytoplasmic 1)
- POLI (DNA polymerase iota)
- SENP1 (SUMO specific peptidase 1)
- SMAD3 (SMAD family member 3)
- SMARCA2 (SWI/SNF related BAF chromatin remodeling complex subunit ATPase 2)
- TDP1 (tyrosyl-DNA phosphodiesterase 1)
- TP53 (tumor protein p53)

Set: Mitonafide CTD 00000974
